seizures
Rattus norvegicus, Rat Genome Database, Mammalian Phenotype annotations

sudden and often acute manifestation of epileptic attack, sometimes convulsive

Identifier: MP:0002064
Parent terms: is a abnormal nervous system physiology; is a abnormal behavior
Child terms with annotated genes: convulsive seizures (7); nonconvulsive seizures (6); abnormal seizure response to inducing agent (8)

Genes whose perturbation gives this phenotype (2):
- Camk2d (calcium/calmodulin-dependent protein kinase II delta): PMID:20638246
- Plp1 (proteolipid protein 1): PMID:2479544

Further genes annotated to more specific terms (15):
Cacna1a Cacna1e Cntnap2 Eml1 Fmr1 Gad1 Grin2b Hcn1 Kcna1 Lgi1 Lig1 Myo5a Scn1a Sv2a Wwox
